Organism: Danio rerio
Source: Gene Ontology annotations
Aspect: biological process
Evidence codes: IBA biological aspect of ancestor; IEA electronic annotation; ISS sequence or structural similarity

Genes annotated directly (1):
- usb1 (U6 snRNA biogenesis 1): involved in, IEA; ISS; IBA

GO term: U6 snRNA 3'-end processing
Any process involved in forming the mature 3' end of a U6 snRNA molecule.
Identifier: GO:0034477
Synonyms: U6 snRNA 3' end processing
Parent terms: is a snRNA 3'-end processing
